Organism: Homo sapiens
Source: DSigDB
Evidence: approved drug, ChEMBL activity

Targets (6):
- BAZ2B (bromodomain adjacent to zinc finger domain 2B): Potency 39810.7 nM
- KDM4A (lysine demethylase 4A): Potency 50118.7 nM
- EHMT2 (euchromatic histone lysine methyltransferase 2): Potency 14125.4 nM
- NFE2L2 (NFE2 like bZIP transcription factor 2): Potency 8199.5 nM
- TP53 (tumor protein p53): Potency 19952.6 nM
- RAD52 (RAD52 DNA repair protein): AC50 17570.0 nM

Compound: Prochlorperazine edisylate
